arthritis
Mus musculus (genes given as human orthologs), Harmonizome dataset MPO Gene-Phenotype Associations

Arthritis (from Greek arthro-, joint + -itis, inflammation; plural: arthritides) is a form of joint disorder that involves inflammation of one or more joints. (Experimental Factor Ontology, EFO_0005856)

Link: http://www.informatics.jax.org/searches/Phat.cgi?id=MP:0002993
Set type: phenotype
Association: gene-phenotype associations from phenotyping studies of knockout mice
Measurement: association by various assays depending on phenotype

Genes (102):
- ACAN (aggrecan)
- ADAM8 (ADAM metallopeptidase domain 8)
- ADAMTS5 (ADAM metallopeptidase with thrombospondin type 1 motif 5)
- AIF1 (allograft inflammatory factor 1)
- ALOX5AP (arachidonate 5-lipoxygenase activating protein)
- ANKH (ANKH inorganic pyrophosphate transport regulator)
- ASH1L (ASH1 like histone lysine methyltransferase)
- ATP7A (ATPase copper transporting alpha)
- BGN (biglycan)
- BMX (BMX non-receptor tyrosine kinase)
- C1QTNF3 (C1q and TNF related 3)
- C3 (complement C3)
- CD1D (CD1d molecule)
- CD200 (CD200 molecule)
- CD274 (CD274 molecule)
- CD44 (CD44 molecule (IN blood group))
- CD69 (CD69 molecule)
- CDKN1A (cyclin dependent kinase inhibitor 1A)
- CFB (complement factor B)
- CFP (complement factor properdin)
- CHSY1 (chondroitin sulfate synthase 1)
- CLEC5A (C-type lectin domain containing 5A)
- COL11A1 (collagen type XI alpha 1 chain)
- COL9A1 (collagen type IX alpha 1 chain)
- COMP (cartilage oligomeric matrix protein)
- CTSS (cathepsin S)
- CXCR2 (C-X-C motif chemokine receptor 2)
- CYTL1 (cytokine like 1)
- DUSP1 (dual specificity phosphatase 1)
- DUSP2 (dual specificity phosphatase 2)
- ENPP1 (ectonucleotide pyrophosphatase/phosphodiesterase 1)
- ERRFI1 (ERBB receptor feedback inhibitor 1)
- F2 (coagulation factor II, thrombin)
- F2RL1 (F2R like trypsin receptor 1)
- FCGR1A (Fc gamma receptor Ia)
- FCGR2A (Fc gamma receptor IIa)
- FCGR2B (Fc gamma receptor IIb)
- FCGR3A (Fc gamma receptor IIIa)
- FFAR2 (free fatty acid receptor 2)
- FMOD (fibromodulin)
- FPR2 (formyl peptide receptor 2)
- GPSM3 (G protein signaling modulator 3)
- HSPG2 (heparan sulfate proteoglycan 2)
- HYAL1 (hyaluronidase 1)
- IFNGR1 (interferon gamma receptor 1)
- IGHM (immunoglobulin heavy constant mu)
- IL1R1 (interleukin 1 receptor type 1)
- IL1RN (interleukin 1 receptor antagonist)
- IL27RA (interleukin 27 receptor subunit alpha)
- IL6 (interleukin 6)
- IL6ST (interleukin 6 cytokine family signal transducer)
- IRF1 (interferon regulatory factor 1)
- KIT (KIT proto-oncogene, receptor tyrosine kinase)
- KSR1 (kinase suppressor of ras 1)
- LGALS9B (galectin 9B)
- LTA (lymphotoxin alpha)
- LTB4R (leukotriene B4 receptor)
- LTB4R2 (leukotriene B4 receptor 2)
- LTBP3 (latent transforming growth factor beta binding protein 3)
- MATN3 (matrilin 3)
- MEFV (MEFV innate immunity regulator, pyrin)
- MIR140 (microRNA 140)
- MMP14 (matrix metallopeptidase 14)
- MMP2 (matrix metallopeptidase 2)
- MMP3 (matrix metallopeptidase 3)
- MMP9 (matrix metallopeptidase 9)
- MYD88 (MYD88 innate immune signal transduction adaptor)
- NDST2 (N-deacetylase and N-sulfotransferase 2)
- NFKBIB (NFKB inhibitor beta)
- NOD2 (nucleotide binding oligomerization domain containing 2)
- PAPSS2 (3'-phosphoadenosine 5'-phosphosulfate synthase 2)
- PDCD1 (programmed cell death 1)
- PECAM1 (platelet and endothelial cell adhesion molecule 1)
- PGLYRP1 (peptidoglycan recognition protein 1)
- PGLYRP2 (peptidoglycan recognition protein 2)
- PIK3CD (phosphatidylinositol-4,5-bisphosphate 3-kinase catalytic subunit delta)
- PIK3CG (phosphatidylinositol-4,5-bisphosphate 3-kinase catalytic subunit gamma)
- PLAT (plasminogen activator, tissue type)
- PLAU (plasminogen activator, urokinase)
- PLCG2 (phospholipase C gamma 2)
- PPARG (peroxisome proliferator activated receptor gamma)
- PTGER4 (prostaglandin E receptor 4)
- PTGS1 (prostaglandin-endoperoxide synthase 1)
- PTGS2 (prostaglandin-endoperoxide synthase 2)
- PTPN6 (protein tyrosine phosphatase non-receptor type 6)
- RASGRP4 (RAS guanyl releasing protein 4)
- SELP (selectin P)
- SMAD3 (SMAD family member 3)
- SOCS3 (suppressor of cytokine signaling 3)
- SOD3 (superoxide dismutase 3)
- SYVN1 (synoviolin 1)
- TIA1 (TIA1 cytotoxic granule associated RNA binding protein)
- TLR4 (toll like receptor 4)
- TNF (tumor necrosis factor)
- TNFSF10 (TNF superfamily member 10)
- TNFSF13 (TNF superfamily member 13)
- TNFSF15 (TNF superfamily member 15)
- TPSAB1 (tryptase alpha/beta 1)
- TYK2 (tyrosine kinase 2)
- TYROBP (transmembrane immune signaling adaptor TYROBP)
- ZAP70 (zeta chain of T cell receptor associated protein kinase 70)
- ZFP36 (ZFP36 zinc finger CCCH-type)
